Angioedema
Homo sapiens, Harmonizome dataset DISEASES Text-mining Gene-Disease Association Evidence Scores 2025

condition similar to urticarai but with swelling occuring in a lower layer of the dermis as well as in the subcutis (Experimental Factor Ontology, EFO_0005532)

Set type: disease
Association: gene-disease associations from automated text-mining of biomedical literature
Measurement: association by text-mining

Genes (458):
SERPING1, KNG1, ACE, KLKB1, C1S, BDKRB2, F12, MMEL1, C1R, MME, AGT, REN, BDKRB1, HS3ST6, PLG, MRGPRX2, PFDN4, TAC1, MYOF, MASP1, XPNPEP2, PLAT, MASP2, F11, DPP4,
IL5, ANGPT1, C4A, CMA1, CPN1, NPPB, FCER1A, CRP, C1QBP, PRCP, C3, ACE2, ENPP3, ALB, IL4, IL6, KLK1, AGTR1, TNF, IL13, PTGS1, F3, COL18A1, IL1B, FIP1L1,
CD4, CFP, C5AR1, MBL2, NPPA, NR3C2, ADM, KLK2, IFNG, C4B, SCP2, RNASE3, SERPINA1, GPT, IL10, CD63, ATP12A, ATP4A, FOXH1, HRH1, CPM, TPSAB1, IL1A, CD55, APEX2,
SERPINF2, PDCL, F2, CD59, IL17A, TPO, PFN4, IL2, NPPC, LTC4S, PFN3, INS, TSLP, GCG, CXCL8, SERPINF1, CD46, LALBA, CD8A, KIT, C3AR1, IL33, CSF2, SERPINC1, AGTR2,
EDN1, TG, IL31, CYP3A4, NPR1, A2M, FCN3, KRT1, FCER2, SPINK5, ELANE, COLEC11, CR1, CTRB2, PFN1, SIGLEC8, CTRB1, CCL2, FCN2, NPR2, IL3, SLC5A2, SERPINE1, TFPI, ALK,
TGFB1, NPR3, PDGFRA, VWF, LAP3, ECE2, RNASE2, IFNA1, PTGDR2, IL24, IL9, NLRP3, EPX, PTGS2, IL5RA, IL4R, CCL11, KITLG, FCN1, SERPINI1, ECE1, PLAU, CPB2, BTK, CYSLTR1,
TACR1, TPSD1, C5AR2, APP, F7, F10, C5, COPS7A, CCR3, CSN2, F9, PRG2, MPO, IL18, ICAM1, CCL17, CTSG, GIP, HRH4, FOXP3, PDC, CPA3, SERPINA5, GLP1R, CYP2C9,
TMPRSS2, PXDNL, SYK, PXDN, CYP2D6, NOS3, FLG, AOC1, CSN3, FLG2, PRTN3, CKM, HLA-B, TLR4, CKMT1B, CCL5, CKB, CDH5, CKMT2, ADGRE2, PPIG, SERPINA3, IFNA2, FCGR3A, TBXA2R,
SELP, CEP68, SELE, CSF3, PRSS1, PVALB, CPA4, CD19, THBD, MYH14, SERPINB2, VTN, GPT2, DOCK8, MMP9, EPO, TPSG1, IFNA4, LTF, IFNA17, IFNA5, IL22, CLU, TPT1, IFNA16,
NACA2, IFNA10, IFNA21, IFNA7, IFNA14, ATP6AP2, CD40LG, IFNA6, IFNA8, PLAUR, FN1, IFNA13, POMC, CFH, CCL3, CXCL10, FCGR3B, MTOR, MAS1L, OR5M10, AVP, ADAM17, HERC4, VCAM1, CD2,
JAK2, SERPIND1, PRSS2, OGA, GHITM, IFNB1, TGM2, HP, FURIN, CFI, FAP, CCL26, CD34, CSN1S1, ANGPT2, PF4, CTLA4, KLK7, PIK3C2A, CYP2C19, TTR, KLK5, ENPEP, F8, PREP,
FCGR2B, CYSLTR2, C2, CORIN, AKT1, FCGRT, NTS, PF4V1, CYP1A2, CFHR1, EPRS1, HLA-DRB1, NGF, PTX3, VIP, P2RY12, GZMB, HRH2, VSIG4, SERPINE2, PDGFRB, OR5M3, MB, DSG1, PRF1,
CXCL1, DST, TLR7, ANPEP, HLA-A, F2R, ALOX5, IL1RN, PPIC, CD69, EGFR, SRC, EGF, MRGPRD, FCGR1A, COL17A1, LGALS3, STAT3, CFB, CD40, NFKB1, OCM, TLR2, IL7, SLCO1B1,
PCSK9, ITGB2, CCL24, HNMT, FXYD1, ATP7A, C1QA, CYP2C8, APLN, PIK3CD, CCL4, LYN, FCGR2A, PLA2G2A, TNFSF13B, CCR5, HDC, HSP90AA1, POSTN, TOR1A, CTRL, PLCG2, MGAM, IL3RA, MYD88,
CTSL, CYP2B6, TEK, PPARG, HSP90AB1, DPP8, ASPG, GNLY, FASLG, CXCR4, NLN, CLDN5, ADAMTS13, KDR, PLA2G4A, ZNF790, ABL1, EHF, IDS, KCNMA1, VEGFC, PTPRC, CD86, CC2D2B, ARRB2,
MAOA, FBXL7, DPP9, SULT1C3, TLR9, PIK3CG, OR5M1, ITGA2B, HMGCR, MAOB, STAT6, CHIC2, PIK3CA, OXT, PIK3CB, MEFV, CD80, CFHR3, CLC, JAK1, ADRB2, CD93, TYK2, AIRE, SYTL2,
HGFAC, GALNS, CALM3, CNOT11, ARMCX2, PROCR, SULT1B1, CALML6, CALML4, MAPK3, CD38, CALML3, WAS, GP1BA, CALML5, ADA, SULT1C4, TNFRSF1A, MVK, SELL, JUN, ARGFX, CASP3, IL1R1, CASP1,
ADI1, SERPINB3, IL17F, ADIPOQ, ELN, TNFSF4, ADRB1, OCLN, FGF2, APOE, KCNIP4, CD5, CEP290, CFHR4, PECAM1, SI, ERBB2, CXCL5, CFHR5, CD28, ITGAL, CELA3A, CD52, CD27, GNAQ,
IL11, PRSS3, BCR, SERPINB4, APOB, SLC5A1, XDH, TNFRSF8
